Organism: Homo sapiens
Source: Probes & Drugs

Targets (9):
- SENP7 (SUMO specific peptidase 7): biochemical pActivity 5.16
- GLA (galactosidase alpha): biochemical pActivity 4.3
- CASP3 (caspase 3): biochemical pActivity 4.44
- RAB9A (RAB9A, member RAS oncogene family): biochemical pActivity 6.3
- SENP6 (SUMO specific peptidase 6): biochemical pActivity 4.54
- NPC1 (NPC intracellular cholesterol transporter 1): biochemical pActivity 6.35
- MAPK1 (mitogen-activated protein kinase 1): biochemical pActivity 4.7
- HTT (huntingtin): biochemical pActivity 4.6
- SENP8 (SUMO peptidase family member, NEDD8 specific): biochemical pActivity 4.35

Compound: N-(4-tert-butyl-2-nitrophenyl)benzamide
